# Childhood onset short-limb short stature

Organism: Homo sapiens
Source: Human Phenotype Ontology gene annotations

Genes with this phenotype in their diseases (2):
- COMP (cartilage oligomeric matrix protein): pseudoachondroplasia (OMIM:177170)
- FGFR3 (fibroblast growth factor receptor 3): Hypochondroplasia (ORPHA:429, very frequent)

Identifier: HP:0011405
Synonyms: Short-limb dwarfism identifiable during childhood
Parent terms: is a Disproportionate short-limb short stature
